Organism: Homo sapiens
Source: MSigDB 2026.2.Hs, GO biological process

Members (8):
SLC8A1, CASQ2, GSTM2, RYR2, CACNA1S, RYR1, RYR3, TRPA1

Gene set: GOBP_CELLULAR_RESPONSE_TO_CAFFEINE
cellular response to caffeine
Exact source: GO:0071313
